Gene set: abnormal external genitalia
Species: Homo sapiens
Database: Harmonizome dataset HPO Gene-Disease Associations
Link: http://compbio.charite.de/hpoweb/showterm?id=HP:0000811
Set type: phenotype
Association: gene-phenotype associations by mapping disease genes to disease phenotypes
Measurement: association by data aggregation

Genes (587):
PHGDH, BAZ1B, RAF1, DYNC2I1, ZIC3, INSL3, GNRHR, SLC39A4, HDAC8, ORC6, SC5D, COLEC11, TMEM67, EZH2, UBE2A, ACTA2, CYP17A1, TRIM32, CCBE1, HOXD13, TBX22, IMPDH1, MEFV, TMEM216, CEP57,
NEXMIF, FEZF1, RARB, PSAT1, G6PC3, NF1, GATA4, OCRL, H19, TBL2, KRAS, TCF4, POMT1, NOTCH2, TP63, HLA-B, EFNB1, FSCN2, SOS1, PCNT, HHAT, FAT4, PTCH1, RAPSN, AR,
EMG1, B9D1, EVC2, CDC6, BLM, SAG, FANCM, SMAD4, NOP10, PEX11B, TMEM70, IRF6, MID1, TBCE, CRBN, DHODH, FANCA, BBS9, CHL1, UBA1, BUB1B, PRPF6, SMARCE1, WFS1, WRAP53,
NR0B1, RP2, SNRNP200, POR, FERMT1, TCTN3, CERKL, TPM2, POMT2, NKX2-5, PDE6G, OPHN1, PRPF4, POMK, UBE3B, FANCI, FIG4, ALMS1, GHR, PRRX1, TWIST1, STAR, HESX1, ZBTB16, FLT4,
IMPG2, SMARCA4, GJB3, INPP5E, KIZ, YWHAE, TOPORS, NHP2, IDH3B, CNGA1, NR5A1, DMRT1, WWOX, PROM1, ORC1, ERCC8, KMT2D, ARID1A, FTO, HNF1B, STK11, BBS7, RBM10, DCAF17, NECTIN1,
WDR11, LHB, CDT1, GATA5, SDCCAG8, EYS, ZBTB20, GJA5, PORCN, KIT, RAB23, LAMB2, RAB3GAP1, CC2D2A, SLC34A2, CHRNG, ROR2, PROK2, TNXB, POLR1D, CXCR4, FNBP4, BBS2, DNAJC19, SLX4,
RNU4ATAC, SPRY4, MESP2, PCARE, ELN, GLI2, UBR1, CTCF, CYB5A, ZFPM2, NRL, RGR, PEX14, POC1A, SALL1, SKI, LMNA, MAK, STAC3, CHRND, MTM1, PROKR2, CLP1, ATIC, ATR,
LMNB1, DCX, B4GALT7, RAB3GAP2, PITX2, SNRPN, SEMA3E, LHX1, RP9, RTEL1, SOX18, TACR3, PRDM16, ESCO2, SEMA3A, GRIP1, PIK3CA, PDE6B, PRPF31, ANK1, SDHB, CRB1, SPATA7, MAGEL2, ROM1,
FKTN, AGA, HYLS1, DSP, HBB, FAM111A, VANGL1, RDH12, SEMA4A, RPE65, GPC4, BBS1, FGF10, INSR, SMS, MKKS, EPG5, A2ML1, SMARCB1, NRAS, SETBP1, ERCC2, ACTG2, OBSL1, EHMT1,
COX7B, PRPH2, FGF8, POLD1, FGFR2, RPGRIP1, B3GLCT, CNGB1, WDR35, BUB1, TUB, HIRA, CUL7, LHCGR, BBS5, NEK2, CDHR1, ARVCF, TULP1, MIPOL1, MAP3K1, SMC1A, HFE, RAD21, AIP,
CBX2, SEC23A, SOX10, WT1, HOXA13, ZSWIM6, HPSE2, KIF7, SOX9, RECQL4, BRWD3, GUCY1A1, AP1S2, ARL6, SLC26A2, RAD51C, COL7A1, ABCD3, TBX2, NFIX, AMHR2, VPS13B, PQBP1, WNT3, CYP19A1,
EVC, ERCC6, FBXL4, DHDDS, WDPCP, DIS3L2, SMARCA2, CCDC8, B3GALNT2, JAG1, TBC1D20, POLR1C, KIFBP, CA4, AMH, RFC2, SMC3, FBN1, BUB3, STAT4, MKS1, ACTB, FKRP, NPHP1, LIMK1,
FUZ, DLL3, STT3B, RAB18, LARGE1, CHUK, PEX3, CLMP, PIEZO2, CHRNA1, MNX1, LRAT, BEST1, PTEN, TERT, WASHC5, NEK1, FGD1, PAX6, SNX3, GDF6, LZTFL1, DHH, DMPK, FLNB,
FLNA, DPAGT1, SOX2, NIPBL, PAFAH1B1, DMRT2, FGF17, ATM, GATA6, ZNF513, KDM5C, CHST14, BBS12, TMCO1, POLG, PEX13, SETD5, LHX4, NALCN, IGF2, PRKAR1A, BRIP1, NAA10, USH2A, PEX1,
HUWE1, TCOF1, PHF6, B3GALT6, TBX15, EPHX1, IRX5, CHD7, HS6ST1, HSD3B2, ABCD4, HRAS, NSD1, MEGF8, ZEB2, CCDC22, WNT5A, VAMP7, IL17RD, CTDP1, MYH3, NOD2, CCNQ, HSPG2, RIT1,
SLC19A2, ECE1, CRPPA, DYNC2H1, ATPAF2, SDHD, DCHS1, GP1BB, GTF2I, TBX4, ARX, DHCR7, SLC7A14, TSPYL1, FGFR3, RPGRIP1L, MAMLD1, PTDSS1, CYP21A2, PEX26, BBS10, ERCC4, PDE6D, PDE4D, TINF2,
POMGNT1, SOX11, PRPF8, IL12RB2, CTC1, CRX, TALDO1, GNAS, HES7, BDNF, ABCA4, PEX2, AGPAT2, CREBBP, MECP2, CLIP2, TNFRSF1A, CLIC2, TTC8, KAT6B, PEX5, BSCL2, STRA6, MERTK, PYCR1,
LIG4, MED12, KANSL1, BBIP1, HBA2, OFD1, TBX3, FANCF, POLA1, CEP41, RPGR, STS, SRCAP, SOX3, CITED2, FAM161A, FGFR1, GABRD, UQCC2, HSD17B3, AKR1C2, FANCC, RXYLT1, GJB6, SATB2,
EWSR1, POMGNT2, RP1, NSMF, RAB40AL, HEXB, MAP2K1, ANOS1, PEX19, NDP, KISS1R, RXFP2, GSC, CFAP418, CLRN1, RBP3, BMP4, KLHL7, MBTPS2, PEX12, CUL4B, UPF3B, ALOX12B, LFNG, FLRT3,
PTPN11, BBS4, NR2E3, FANCD2, LRIG2, CEP290, RHO, HBA1, RIN2, JAM3, B9D2, DKC1, KLLN, CPLANE1, COL4A1, TMEM231, PEX10, PLEC, BCOR, ARNT2, SLC35D1, FRAS1, UPB1, MAP2K2, GLI3,
ORC4, PEX16, PHF8, C2CD3, NELFA, SIX6, UFD1, PRCD, ARL2BP, SRY, PDE6A, GJB4, FOXC1, OTX2, CDKN1C, COMT, FANCE, SHOC2, WRN, FMR1, ZDHHC9, GK, ARID1B, PEX6, LETM1,
COL3A1, CHRM3, PALB2, SDHC, TLR4, CYP11B1, TCTN2, SHH, NDN, IFT80, IL10, TFAP2A, IL23R, FANCL, GPC6, ANKRD11, CILK1, TBX1, SMOC1, NSD2, GPC3, IFT27, BRAF, FREM2, HPRT1,
GTF2IRD1, DYNC2I2, AKT1, GJB2, CNTN4, DOK7, FANCB, WNT7A, RPL35A, ABCD1, DUSP6, USB1, RBBP8, GDF1, ALX4, KCNQ1OT1, TTR, MBD5, PRPF3, FANCG, B3GNT1, BRCA2, DHCR24, TERC, C4A,
RIPK4, KCNAB2, ATRX, GUCA1B, KDM6A, NSUN2, HCCS, CD96, GBE1, SRD5A2, RLBP1, ZMPSTE24
